Relations of Homo sapiens TLK2 in MSigDB transcription factor motif sets, through Pathway Commons

TLK2 has its expression controlled by E2F1; FOXF2; GTF3A; HNF4A; IL10; IRF1; IRF7; JUN; LEF1; MAF; MAZ; MEF2A; MEIS1; MYOD1; NF1; NR2F2; OR5I1; PITX2; SP1; STAT1; TCF3; TFAP2A; TFAP2C; TGIF1; YY1.
TLK2 has its expression controlled by ZBTB14; ZEB1; ZIC1; ZIC2; ZIC3.